# Monocytes, Prostate

Organism: Homo sapiens
Source: singleCellBase
Tissue: Prostate

Markers, PMID 33420488 (8):
- CD14 (CD14 molecule)
- CD4 (CD4 molecule)
- FCGR3A (Fc gamma receptor IIIa)
- CD68 (CD68 molecule)
- CSF1R (colony stimulating factor 1 receptor)
- CD163 (CD163 molecule)
- LYZ (lysozyme)
- HAVCR2 (hepatitis A virus cellular receptor 2)

Papers: Single-cell analysis reveals transcriptomic remodellings in distinct cell types that contribute to Human prostate cancer progression
